# DNA binding (GO:0003677)

Organism: Saccharomyces cerevisiae
Source: YeastEnrichr library GO Molecular Function 2018
Set type: genes annotated to a Gene Ontology molecular function

Genes (336):
SNT2, CMR1, CEP3, PDR8, RSC3, MHF2, AI5_BETA, TYE7, MAG1, HAL9, SUT2, RAD6, RAD7, MOT1, HDA2, IOC4, ARG80, SUM1, HIR2, RAD18, CIN5, ILV5, NHP6B, MOT2, TBF1,
ABF2, NEJ1, GSM1, ACA1, RFC2, POL2, SMP1, GIS1, TOD6, NHP10, ECM23, YKL222C, MSH1, SFL1, RDS2, RFC3, EST1, TFC1, URC2, RTG3, THP1, PDR1, HTB2, SWI3, CHA4,
HAP1, HAC1, CMR3, MCM7, RFC1, STM1, HHF1, RAD4, GCN4, MSH2, HTZ1, RAD17, RAD2, HHT1, MIG3, PIM1, RAD3, RSC30, RLM1, GAL4, TAF2, RFA3, RGM1, MLH1, MRS1,
SGS1, DPB4, TFC3, MSN4, MHF1, RGT1, YAP6, MSH3, SWI4, MGA1, MCM2, GAT4, CRP1, SAE2, ARO80, MGM101, YEN1, RDR1, YAP7, SKN7, MET31, SPT5, AZF1, MATALPHA1, HTA2,
TBS1, CBF2, YAP3, STB5, USV1, RAD10, HHO1, RAD24, RAD34, CBF1, SMC1, MLH3, HAP5, MEC3, TEA1, YKU70, DPB3, RFC5, RAD14, NHP6A, YLL054C, HIR1, SMC6, YRM1, STP2,
FHL1, IXR1, HMRA2, RFA1, XBP1, FKH1, PRI1, TPP1, RPO21, LYS14, YPR196W, CST6, MCM10, CTF4, SRD1, PHO2, LCD1, IOC3, RAD23, MCM5, RIM1, ERT1, TAF13, UGA3, SPT3,
AFT2, EDS1, HDA3, MSH4, DLS1, MBP1, YLR278C, Q0255, MCM1, MLH2, RDH54, HCM1, STE12, RPB7, SIP4, SPO11, WAR1, TEC1, RFA2, INO4, BRF1, MET32, HHT2, TOF1, THO1,
HTB1, MATALPHA2, PHD1, CDC45, YPR015C, MSH6, TAF1, FZF1, SWC4, HMLALPHA1, RAD27, HSP60, YAP1, MSN1, ELG1, SIR3, RAP1, TDA9, SIR4, PUL4, NSI1, TAF4, TFA2, HSF1, ACE2,
ADR1, ABF1, HTA1, PRI2, CSE4, HMO1, UME6, SPT23, RPH1, NRG2, DIN7, RAD9, TOG1, CCE1, HIR3, YRR1, MHR1, XRS2, PPR1, RIM101, HMS2, LAP3, RPB2, SPT15, PHO4,
CRZ1, GLN3, GAT1, RPS3, NDT80, RSF2, MCM4, DAL80, NRG1, STP3, SPT2, CHD1, MRE11, DCC1, TFC7, RPN4, REB1, HOP2, DPB2, SWI5, DMC1, RTT106, MIG1, GAT3, TFC8,
IOC2, MKT1, EXO1, PMS1, AFT1, RAD50, RAD1, BAS1, YGR067C, HNT3, CUP9, HPC2, RAD16, CSM3, YHM2, MPH1, TFC4, LRP1, CTF13, YGR109W-A, MIT1, COM2, CTR9, PSO2, CAD1,
PUT3, NFI1, STB4, SLD2, ASM4, DIG1, CAT8, SPT10, NSE3, TDP1, STP4, REI1, RDS1, SIR1, DOT6, YJR084W, DAL82, FKH2, RPB4, MND1, SOK2, YOX1, GIS2, ACO1, ROX1,
MIG2, NUP157, TAF12, SMC5, RFC4, ARR1, FUN30, RRP14, RMI1, RSC8, TFA1, TFB2, THO2, PIF1, SMC2, HHF2, YKU80, HMLALPHA2, OAF1, VTS1, RFX1, STB3, TOS8, LEU3, NUP53,
MSH5, RAD51, GZF3, RTS2, SDD4, RAD57, ASG1, ISW1, MSN2, ISW2, ECM22
